Compounds and their targets, Probes & Drugs
Organism: Homo sapiens

ICX5609070: LMNA (biochemical pActivity 8.49); FTL (biochemical pActivity 4.55); TYR (cellular pActivity 5.0)
PD225952: LMNA (biochemical pActivity 8.49); MAPT (biochemical pActivity 5.4)
PD229638: LMNA (biochemical pActivity 8.49); MAPT (biochemical pActivity 5.95)
PD231726: LMNA (biochemical pActivity 8.49); MAPT (biochemical pActivity 6.65); THRB (biochemical pActivity 6.3)
PD231921: LMNA (biochemical pActivity 8.49); MAPT (biochemical pActivity 7.6)
PD226298: LMNA (biochemical pActivity 8.49); RORC (biochemical pActivity 4.9); POLB (biochemical pActivity 4.0)
PD229667: LMNA (biochemical pActivity 8.49); TP53 (biochemical pActivity 5.1); FTL (biochemical pActivity 5.25)
PD226832: LMNA (biochemical pActivity 8.55); THRB (biochemical pActivity 5.5); MAPT (biochemical pActivity 6.05)
Stearyl alcohol: LMNA (biochemical pActivity 8.6); FTL (biochemical pActivity 4.4)
PD233804: LMNA (biochemical pActivity 8.66)
Sodium Taurocholate hydrate: LMNA (biochemical pActivity 8.7); BLM (biochemical pActivity 8.55)
IMIDOCARB: LMNA (biochemical pActivity 8.74); ACHE (inhibitor; biochemical pActivity 6.23)
PD232690: LMNA (biochemical pActivity 8.85)
PD011344: LMP1 (cellular pActivity 5.12); PAX8 (cellular pActivity 5.84)
WAY-337531: LMP1 (cellular pActivity 5.4); PAX8 (cellular pActivity 5.96)
KT5720: LMTK3 (cellular pActivity 9.93)
ERAP2-IN-1: LNPEP (biochemical pActivity 4.11); ERAP2 (biochemical pActivity 4.74); ERAP1 (biochemical pActivity 4.14)
HFI-419: LNPEP (biochemical pActivity 6.32; cellular pActivity 6.32)
US10023583, Example 5: LNPEP (biochemical pActivity 7.05)
US10023583, Example 24: LNPEP (biochemical pActivity 7.8)
US10023583, Example 8: LNPEP (biochemical pActivity 8.15)
US10023583, Example 13: LNPEP (biochemical pActivity 8.37)
US10059720, Example 82: LNPEP (biochemical pActivity 8.44)
CHEMBL1077583: LNPEP (cellular pActivity 6.1); ANPEP (cellular pActivity 8.07)
HFI-437: LNPEP (cellular pActivity 7.61)
MAC13243: LOLA (biochemical pActivity 5.12)
PD193511: LONA1 (binding agent; covalent)
LONP1-IN-2: LONP1 (biochemical pActivity 7.03)
PD194091: LONP1 (inhibitor; covalent; biochemical pActivity 6.6)
compound 12d [PMID: 33821636]: LONP1 (inhibitor; covalent; biochemical pActivity 7.77)
PD170624: LOX (biochemical pActivity 5.2); LOXL2 (covalent; biochemical pActivity 7.1; cellular pActivity 7.1)
PD170580: LOX (biochemical pActivity 5.5); LOXL2 (covalent; biochemical pActivity 5.7; cellular pActivity 5.7)
PD170598: LOX (biochemical pActivity 5.7); LOXL2 (covalent; biochemical pActivity 7.0; cellular pActivity 7.0)
PD170614: LOX (biochemical pActivity 5.8); LOXL2 (covalent; biochemical pActivity 7.1; cellular pActivity 7.1)
PD170582: LOX (biochemical pActivity 6.0); LOXL2 (covalent; biochemical pActivity 6.1; cellular pActivity 6.1)
PD170596: LOX (biochemical pActivity 6.1); LOXL2 (covalent; biochemical pActivity 6.6; cellular pActivity 6.6)
PD170606: LOX (biochemical pActivity 6.1); LOXL2 (covalent; biochemical pActivity 7.2; cellular pActivity 7.2)
PD170578: LOX (biochemical pActivity 6.2); LOXL2 (covalent; biochemical pActivity 6.7; cellular pActivity 6.7)
PD170576: LOX (biochemical pActivity 6.3); LOXL2 (covalent; biochemical pActivity 6.1; cellular pActivity 6.1)
PD170574: LOX (biochemical pActivity 6.3); LOXL2 (covalent; biochemical pActivity 6.5; cellular pActivity 6.5)
